# cloacal epithelium

Organism: Danio rerio
Source: Alliance of Genome Resources curated wild-type expression
Aspect: zebrafish anatomy

Epithelium lining the cloaca.  The epithelium is a simple cuboidal epithelium at Prim-5.

Genes expressed here (2):
- evx1 (even-skipped homeobox 1): (Larval:Days 21-29, RNA in situ) PMID:11091087; (Larval:Days 14-20, RNA in situ) PMID:11091087
- septin15 (septin 15): (Larval:Protruding-mouth, immunohistochemistry) PMID:24496452

Identifier: ZFA:0005783
Parent terms: is a anatomical entity; is a epithelium; part of gut epithelium; part of cloaca
